GO term: negative regulation of dendrite morphogenesis
Species: Mus musculus
Database: Gene Ontology annotations
Description: Any process that stops, prevents, or reduces the frequency, rate or extent of dendrite morphogenesis.
Identifier: GO:0050774
Synonyms: down regulation of dendrite morphogenesis; down-regulation of dendrite morphogenesis; downregulation of dendrite morphogenesis
Parent terms: is a negative regulation of cell projection organization; is a regulation of dendrite morphogenesis; is a negative regulation of neurogenesis
Regulates: negatively regulates dendrite morphogenesis
Aspect: biological process
Evidence codes: IDA direct assay; IEA electronic annotation; IMP mutant phenotype; ISO sequence orthology; ISS sequence or structural similarity

Genes annotated directly (12):
- Trpc5 (transient receptor potential cation channel, subfamily C, member 5): involved in, ISO; IEA
- Gsk3b (glycogen synthase kinase 3 beta): involved in, ISO
- Tlx2 (T cell leukemia, homeobox 2): acts upstream of or within, IDA PMID:9738002
- Trpc6 (transient receptor potential cation channel, subfamily C, member 6): involved in, ISO
- Gorasp1 (golgi reassembly stacking protein 1): involved in, ISS (occurs in cerebellar granule cell); ISO; IEA
- Nfatc4 (nuclear factor of activated T cells, cytoplasmic, calcineurin dependent 4): acts upstream of or within, IMP (negatively regulates dendrite morphogenesis) PMID:23407945
- Rapgef2 (Rap guanine nucleotide exchange factor (GEF) 2): involved in, IMP PMID:16272156; IEA; ISO
- Ywhah (tyrosine 3-monooxygenase/tryptophan 5-monooxygenase activation protein, eta polypeptide): acts upstream of or within, IDA PMID:9738002
- Cit (citron): acts upstream of or within, IDA PMID:12781320
- Dpysl5 (dihydropyrimidinase-like 5): involved in, IEA; ISO
- Id1 (inhibitor of DNA binding 1, HLH protein): involved in, ISO
- Ppp3ca (protein phosphatase 3, catalytic subunit, alpha isoform): acts upstream of or within, IMP (negatively regulates dendrite morphogenesis) PMID:23407945
